# Respiratory Sounds

Organism: Homo sapiens
Source: Harmonizome dataset HuGE Navigator Gene-Phenotype Associations
Set type: phenotype
Association: gene-phenotype associations by automated GWAS curation
Measurement: genetic association by text-mining

Genes (69):
ORMDL3, MED24, IL1RAP, MYD88, IL1RN, TLR4, MUC5B, SERPINE2, AGER, TBXA2R, C3, RCBTB1, IL19, IL10, TLR9, CCR5, DPP10, TNF, IKZF3, IL33, EGFR, IL4R, IRAK4, SETDB2, IL7,
GSTT1, CXCL9, TRAF6, TLR3, GSTP1, MBL2, IL13, TGFB1, SPINK5, ACE, TNFRSF1B, IL4, FAM13A, GSDMB, GSTM1, MS4A2, ADRB2, IL20, PHF11, IL1B, MUC2, TLR2, ITGB3, CTLA4, CXCL8,
IRAK1, ADAM33, PTGDR, LY96, MMP12, TNS1, IFNG, STAT6, CD14, IL33R, TIRAP, MTHFR, GPRASP1, MUC5AC, SCGB1A1, FLG, IL9, LTA, SCGB3A2
